ROS Del iModulon
Escherichia coli K-12 MG1655, iModulonDB, dataset precise815

Category: Redox Stress
Method: independent component analysis of an RNA expression compendium
Expression variance explained: 0.65%

Member genes:
- yhhH (b3483): PF15631 family protein YhhH [Function unknown]
- yhhJ (b3485): ABC transporter family protein YhhJ [Defense mechanisms]
- rbbA (b3486): ribosome-associated ATPase [Defense mechanisms]
- yhiI (b3487): putative membrane fusion protein YhiI [Cell wall/membrane/envelope biogenesis]
- yhiN (b3492): putative oxidoreductase YhiN [Function unknown]
- pitA (b3493): metal phosphate:H(+) symporter PitA [Inorganic ion transport and metabolism]
- uspB (b3494): putative universal stress (ethanol tolerance) protein B [Function unknown]
- uspA (b3495): universal stress global stress response regulator [Signal transduction mechanisms]
- dtpB (b3496): dipeptide/tripeptide:H(+) symporter DtpB [Intracellular trafficking, secretion, and vesicular transport]
- rsmJ (b3497): 16S rRNA m(2)G1516 methyltransferase [Translation, ribosomal structure and biogenesis]
- prlC (b3498): oligopeptidase A [Amino acid transport and metabolism]
- rlmJ (b3499): 23S rRNA m(6)A2030 methyltransferase [Translation, ribosomal structure and biogenesis]
- gor (b3500): glutathione reductase (NADPH) [Energy production and conversion]
- arsC (b3503): arsenate reductase [Inorganic ion transport and metabolism]
